Gene set: 16752223-Table2
Species: Homo sapiens
Database: Enrichr library GeneSigDB
Study: PMID:16752223
Set type: gene signatures transcribed from tables of published papers
Resource: https://pubmed.ncbi.nlm.nih.gov/22110038/

Genes (9):
ABCA1, ABCA12, ABCB6, ABCC11, ABCC13, ABCC5, ABCF2, CFTR, TAP2
